Transcription factor: GFI1B (growth factor independent 1B transcriptional repressor)
Species: Homo sapiens
Database: TFLink, small-scale evidence

Targets (1):
- MEF2C (myocyte enhancer factor 2C): inferred by curator [ReMap, TRRUST]; PMID 29126285, 29087512, 21261500
